multiple system atrophy
Saccharomyces cerevisiae S288C, Alliance of Genome Resources disease annotations

A syndrome complex composed of three conditions which represent clinical variants of the same disease process: STRIATONIGRAL DEGENERATION; SHY-DRAGER SYNDROME; and the sporadic form of OLIVOPONTOCEREBELLAR ATROPHIES. Clinical features include autonomic, cerebellar, and basal ganglia dysfunction. Pathologic examination reveals atrophy of the basal ganglia, cerebellum, pons, and medulla, with prominent loss of autonomic neurons in the brain stem and spinal cord. (From Adams et al., Principles of Neurology, 6th ed, p1076; Baillieres Clin Neurol 1997 Apr;6(1):187-204; Med Clin North Am 1999 Mar;83(2):381-92)

Identifier: DOID:4752
Synonyms: multiple system atrophies; multiple system atrophy syndrome; multisystem atrophies; multisystem atrophy; multisystemic atrophy
Parent terms: is a synucleinopathy; is a neurodegenerative disease; is a syndrome; is a movement disease; is a basal ganglia disease; is a Primary Dysautonomias
Child terms with annotated genes: olivopontocerebellar atrophy (5); striatonigral degeneration (2)
Evidence codes: IEA electronic annotation; ISS sequence or structural similarity

Associated genes (1):
- COQ2 (4-hydroxybenzoate octaprenyltransferase): implicated via orthology, IEA based on COQ2 (Hsa) | implicated, ISS based on COQ2 (Hsa) PMID:23758206

Further genes annotated to more specific terms (7):
HNT3, NSP1, PBP1, PMC1, SGF73, SPT15, VAC14
